Transcription factor: CCDC17 (coiled-coil domain containing 17)
Species: Homo sapiens
Database: ChEA3 tissue library, skin
Content: genes co-expressed with the factor in samples of this tissue

Co-expressed genes (300):
CFAP276, ZBBX, RP11-639F1.3, CIMIP1, CFAP100, RPS24P14, DNAH12, DNAI1, CFAP43, VWA3A, RP11-481N16.1, BPIFB1, SFTPB, CFAP73, UBXN10, CFAP126, RP1, HYDIN, SCGB1A1, DNAI2, MS4A8, CR392000.1, SPATS1, CLXN, DTHD1,
ERICH3, SERPINI2, C6orf118, C6, FAM216B, LRRC46, ARMC3, HMGB3P7, ROPN1L, DNAH11, PLEKHS1, HLA-J, DNAH5, ADGB, CAPSL, SPEF2, CFAP47, SCGB3A1, MAPK15, LRRC10B, DCDC1, SNTN, KIAA0825, DNAH6, MUC4,
AC007875.2, DYNLRB2, TEKT1, SFTPA2, SPAG17, CFAP144, PLEKHG7, CFAP90, ECT2L, LRRIQ1, CDHR3, DRC7, RHOXF1, RAD17P1, DNAH10, HNRNPA1P17, STOML3, CIMAP3, APOBEC4, SLC9C2, IQUB, CCDC78, C1orf87, MUC16, RP5-926E3.1,
DYDC2, SPEF1, TTLL6, DRC9, TTC29, VWA3B, ERLN, DNAH3, ARMC2, DNALI1, ANKRD66, SAXO2, CNTN5, CIMIP2B, CFAP91, STOX1, MTRNR2L3, DRC1, CCDC39, SLC34A2, WDR38, FAM81B, CCDC187, ZNF519P1, NXF2B,
RIIAD1, ECRG4, CTB-16J4.1, SPAG6, RP11-467J12.4, CCDC60, WDR49, DNAH7, WDR86, TEX26, SPMIP6, ZFP3, RPL21P54, KIF27, DRC3, CYP4F29P, WFDC6, SCGB2A1, CFAP45, RSPH1, TMEM232, RP11-747H12.7, AGR3, CIBAR2, EFHC2,
CYP2B7P, FOXJ1, RP11-141C7.3, TTLL9, CFAP77, RP11-129G17.2, OR7E47P, C11orf97, RSPH4A, CCDC74B, CAPN13, CHST9, FABP6, SFTPA1, MTCO3P11, OR13E1P, MAP3K19, RP11-483M24.2, INSL5, YBX1P7, LRRC9, DNAH9, CTC-325H20.7, BBOF1, VN1R51P,
COQ10A, RP11-308D16.1, DNAAF1, C1orf141, DNAI7, KNDC1, CP, CRACDL, DUXAP1, MTND4LP24, MTCO1P7, CEP126, ZDHHC11B, MTATP6P11, HOATZ, CFAP70, TUBA4B, WFDC2, RP11-292B8.2, LRGUK, RP11-756P10.7, POU2AF3, SQSTM1P1, PPP1R42, AC073109.2,
SLC16A12, MTCO3P28, RP11-747H12.4, C11orf16, ENKUR, AC069513.1, CRISP2, CFAP58, RP11-747H7.1, PIGZ, CFAP46, CFAP206, CRH, MAP2K4P1, RP11-203L2.3, UNC5C, SFR1P1, CFAP52, CCDC190, PIH1D2, AKAP14, RP11-321E8.8, CTC-303L1.1, RP11-402J7.2, RP11-311B14.1,
KATNBL1P6, IL5RA, LRRC71, CCDC81, SPDYE19P, CD200R1L, ALMS1, GSAP, ANKUB1, ABCA13, CENPUP2, RP4-665N4.4, SPATA6, RP13-383K5.4, MORN5, FAM181A, ARX, CYP2C8, PRELID3BP5, OR5P1P, KCTD9P4, OR7E155P, RP3-382I10.2, NANOGP4, VTI1BP4,
SRSF9P1, AC018641.7, KIR2DL4, LRRC18, CTC-441N14.4, UQCRFS1P3, CATSPERD, ZDHHC20P3, LRRC23, PTPRT, CFAP210, CFAP96, DLEC1, RP11-728K20.1, AL365273.1, ENO4, IPCEF1, MTCO1P21, RP11-342A23.1, SUSD4, RNFT1P2, EGFEM1P, NUTM2F, FANK1, AC114812.9,
RP11-460N20.4, RPS7P3, RP11-794P6.2, H4C7, RP11-550I15.1, NME5, SF3A3P1, NCAPGP2, CYCSP38, RP11-715G15.2, RP4-735N21.1, RBM17P2, AC026348.1, ZNF8-ERVK3-1, AMELX, CROCC2, RFX3, DNAI4, MAML3, CXCL17, PRDX3P4, SRD5A2, NME8, TCP11X2, ERBB4,
OR8R1P, AC007679.4, DSCAML1, CABCOCO1, SNRPCP3, ZSCAN5DP, ZNF564, PTRH1, ANKDD1B, EIF4BP2, CCDC180, RP11-434C1.6, CFAP99, KIF24, OR7E37P, OSBPL6, FRMPD2B, RP11-1396O13.22, CA10, OR10D1P, TSPAN19, ZNF663P, RP11-1280N14.3, HMGB1P23, OR52B4
